Organism: Homo sapiens
Source: miEAA, miRWalk GO mature

microRNAs (118):
- hsa-let-7a-5p
- hsa-let-7b-5p
- hsa-let-7e-5p
- hsa-let-7f-5p
- hsa-miR-1-3p
- hsa-miR-101-3p
- hsa-miR-103a-3p
- hsa-miR-10a-5p
- hsa-miR-122-5p
- hsa-miR-1236-3p
- hsa-miR-124-3p
- hsa-miR-125a-5p
- hsa-miR-125b-5p
- hsa-miR-1260b
- hsa-miR-128-3p
- hsa-miR-130a-3p
- hsa-miR-130b-3p
- hsa-miR-132-3p
- hsa-miR-133a-3p
- hsa-miR-133b
- hsa-miR-135b-5p
- hsa-miR-136-5p
- hsa-miR-142-3p
- hsa-miR-143-3p
- hsa-miR-145-5p
- hsa-miR-146a-5p
- hsa-miR-146b-5p
- hsa-miR-148a-3p
- hsa-miR-148b-3p
- hsa-miR-149-5p
- hsa-miR-150-5p
- hsa-miR-153-3p
- hsa-miR-155-5p
- hsa-miR-15a-5p
- hsa-miR-15b-5p
- hsa-miR-16-5p
- hsa-miR-17-5p
- hsa-miR-181a-5p
- hsa-miR-181b-5p
- hsa-miR-181c-5p
- hsa-miR-181d-5p
- hsa-miR-182-5p
- hsa-miR-186-5p
- hsa-miR-18a-5p
- hsa-miR-192-5p
- hsa-miR-193b-3p
- hsa-miR-195-5p
- hsa-miR-196b-5p
- hsa-miR-199a-5p
- hsa-miR-19a-3p
- hsa-miR-19b-3p
- hsa-miR-200b-3p
- hsa-miR-200c-3p
- hsa-miR-204-5p
- hsa-miR-205-5p
- hsa-miR-20a-5p
- hsa-miR-21-5p
- hsa-miR-214-3p
- hsa-miR-215-5p
- hsa-miR-218-5p
- hsa-miR-22-3p
- hsa-miR-222-3p
- hsa-miR-223-3p
- hsa-miR-23b-3p
- hsa-miR-24-2-5p
- hsa-miR-24-3p
- hsa-miR-25-3p
- hsa-miR-26a-5p
- hsa-miR-26b-5p
- hsa-miR-27a-3p
- hsa-miR-296-5p
- hsa-miR-29a-3p
- hsa-miR-29b-3p
- hsa-miR-29c-3p
- hsa-miR-301b-3p
- hsa-miR-30a-5p
- hsa-miR-30b-5p
- hsa-miR-30c-5p
- hsa-miR-30d-5p
- hsa-mir-31
- hsa-miR-31-5p
- hsa-miR-320a-3p
- hsa-miR-324-5p
- hsa-miR-330-3p
- hsa-miR-335-5p
- hsa-miR-338-3p
- hsa-miR-340-5p
- hsa-miR-342-3p
- hsa-miR-34a-5p
- hsa-miR-34b-3p
- hsa-miR-34b-5p
- hsa-miR-34c-5p
- hsa-miR-365a-3p
- hsa-miR-374b-5p
- hsa-miR-375-3p
- hsa-miR-378a-3p
- hsa-miR-423-5p
- hsa-miR-429
- hsa-miR-433-3p
- hsa-miR-449a
- hsa-miR-451a
- hsa-miR-454-5p
- hsa-miR-484
- hsa-miR-505-3p
- hsa-miR-505-5p
- hsa-miR-542-5p
- hsa-miR-577
- hsa-miR-615-5p
- hsa-miR-625-5p
- hsa-miR-630
- hsa-miR-7-5p
- hsa-miR-877-5p
- hsa-miR-9-5p
- hsa-miR-92a-3p
- hsa-miR-93-5p
- hsa-miR-940
- hsa-miR-96-5p
- hsa-miR-99b-5p

microRNA set: GO0001503 ossification
